# CCUGUAC

Organism: Homo sapiens
Source: miEAA, miRBase Seed family mature

microRNAs (1):
- hsa-miR-486-5p
